decidualization
Rattus norvegicus, Gene Ontology annotations

The cellular and vascular changes occurring in the endometrium of the pregnant uterus just after the onset of blastocyst implantation. This process involves the proliferation and differentiation of the fibroblast-like endometrial stromal cells into large, polyploid decidual cells that eventually form the maternal component of the placenta.

Identifier: GO:0046697
Synonyms: decidual cell reaction
Parent terms: is a developmental process involved in reproduction; is a tissue development; is a animal gross anatomical part developmental process; part of maternal placenta development
Aspect: biological process
Evidence codes: IDA direct assay; IEA electronic annotation; IEP expression pattern; IMP mutant phenotype; ISO sequence orthology; ISS sequence or structural similarity

Genes annotated directly (23):
- Esr1 (estrogen receptor 1): involved in, IEP PMID:21248290
- Serpine1 (serpin family E member 1): involved in, IEP PMID:8862764
- Pla2g4a (phospholipase A2 group 4A): involved in, IMP PMID:10050766
- Dcaf13 (DDB1 and CUL4 associated factor 13): involved in, IEA; ISO
- Ptgs2 (prostaglandin-endoperoxide synthase 2): acts upstream of or within, ISO | involved in, IMP PMID:17485303
- Ppard (peroxisome proliferator-activated receptor delta): involved in, IEP PMID:12773104
- Parp1 (poly (ADP-ribose) polymerase 1): involved in, ISS; ISO
- Ndp (norrin cystine knot growth factor NDP): involved in, IEP PMID:21899531
- Mapk3 (mitogen activated protein kinase 3): involved in, IDA PMID:21248290; IEA
- Stc1 (stanniocalcin 1): involved in, IEP PMID:16735553
- Men1 (menin 1): involved in, IEP PMID:19780023
- Gjb2 (gap junction protein, beta 2): involved in, IEP PMID:1655436; IEP PMID:8924512
- Ctsl (cathepsin L): acts upstream of or within, ISO | involved in, IEP PMID:15644143
- Sfrp4 (secreted frizzled-related protein 4): involved in, IEP PMID:12063187
- Tppp3 (tubulin polymerization-promoting protein family member 3): involved in, ISS; IEA; ISO
- Stc2 (stanniocalcin 2): involved in, IEP PMID:16735553
- Vim (vimentin): involved in, IEP PMID:17653607
- Ghrl (ghrelin and obestatin prepropeptide): involved in, ISS; IEA; ISO
- Bsg (basigin): involved in, IEP PMID:12141934
- Ghsr (growth hormone secretagogue receptor): involved in, ISS; IEA; ISO
- Ptn (pleiotrophin): involved in, ISS; ISO
- Mapk1 (mitogen activated protein kinase 1): involved in, IDA PMID:21248290; IEA
- Gja1 (gap junction protein, alpha 1): involved in, IEP PMID:8924512

Genes annotated directly: acts upstream of or within, ISO (11):
Ptgis, Ctsb, Tcf23, Epor, Ash1l, Il11ra1, Dedd, Lif, Junb, Cited2, Kiss1

Genes annotated directly: involved in, ISO (4):
Cdh1, Ndrg3, Parp2, Vdr
